Gene list: 16540645-SuppTable3a
Species: Homo sapiens
Database: Harmonizome dataset GeneSigDB Published Gene Signatures
Study: PMID:16540645
Link: http://genesigdb.org/genesigdb/signaturedetail.jsp?signatureId=16540645-SuppTable3a
Set type: PubMedID
Association: gene-PubMedID associations by PubMedID of publication reporting gene signature
Measurement: association by data aggregation

Genes (22):
ADH1B, CCND1, CFI, COL5A1, DLGAP4, FAM117A, FLNB, HOXB6, HP, IL6R, JPT1, MBOAT2, N4BP2L1, NEK2, PIMREG, PLXNA3, PSRC1, ST6GAL1, STC2, TGFB1I1, TMT1A, TUBB3
